Organism: Arabidopsis thaliana
Source: Gene Ontology annotations
Aspect: molecular function
Evidence codes: IBA biological aspect of ancestor; IDA direct assay; IEA electronic annotation; ISS sequence or structural similarity

Genes annotated directly (4):
- AT3G51690: enables, IDA PMID:40106934
- AT3G51700: enables, IDA PMID:40106934
- HVT1: enables, IBA; ISS PMID:9225469
- RecQl3: enables, IDA PMID:19755539; IEA

Genes annotated directly: enables, IEA (33):
RECQ4B, AT5G37030, AT1G65810, AT1G79890, SDE3, AT1G79950, RECQI1, LBA1, AT5G37150, AT5G37140, AT2G03270, MAA3, AT4G30100, AT5G52090, AT5G37165, AT1G20750, PRH75, RECQ4A, RECQSIM, AT2G19120, emb1138, AT5G35970, AT1G65780, STRS1, AT4G05540,
AT5G37160, UVH6, RECQL2, AT1G27880, AT1G16800, AT1G20720, EMB2765, emb2411

Genes annotated directly: enables, IBA (21):
EMB3011, AT2G35920, AT2G01130, AT1G48650, NIH, AT4G01020, FAS4, AT1G27900, AT2G47680, AT1G26370, AT4G18465, AT1G58060, AT3G62310, ABO6, AT1G58050, AT3G26560, AT5G10370, AT4G16680, MEE29, ESP3, AT2G47250

Further genes annotated to more specific terms (93):
- ASG3
- RH39 (RH39)
- AT3G06480
- DRH1
- AT2G33730 (P-loop containing nucleoside triphosphate hydrolases superfamily protein)
- LOS4 (P-loop containing nucleoside triphosphate hydrolases superfamily protein)
- AT3G46960
- AT5G63630 (P-loop containing nucleoside triphosphate hydrolases superfamily protein)
- AT1G71370
- EIF4A-2 (eif4a-2)
- AT5G14610
- AT3G49830 (P-loop containing nucleoside triphosphate hydrolases superfamily protein)
- AT1G72730
- MCM5 (Minichromosome maintenance (MCM2/3/5) family protein)
- AT5G14900
- AT1G51380
- RH1
- HEN2
- EMB3108
- RH20
- CHR23 (homeotic protein regulator)
- MCM2 (minichromosome maintenance (MCM2/3/5) family protein)
- AT2G40700 (P-loop containing nucleoside triphosphate hydrolases superfamily protein)
- AT4G37020 (initiation factor 4A-like protein)
- AT1G20920 (P-loop containing nucleoside triphosphate hydrolases superfamily protein)
- AT1G30680 (toprim domain-containing protein)
- AT3G58510
- AT5G51280 (DEAD-box protein abstrakt)
- UAP56b
- AT5G39840
- emb1507
- MCM4 (Minichromosome maintenance (MCM2/3/5) family protein)
- AT1G63250
- AT2G28600 (P-loop containing nucleoside triphosphate hydrolases superfamily protein)
- AT5G19210 (P-loop containing nucleoside triphosphate hydrolases superfamily protein)
- AT5G63120 (P-loop containing nucleoside triphosphate hydrolases superfamily protein)
- AT4G33370
- ATCHR12 (SNF2/Brahma-type chromatin-remodeling protein CHR12)
- AT3G09720 (P-loop containing nucleoside triphosphate hydrolases superfamily protein)
- FANCM
- EIF4A-III (eukaryotic initiation factor 4A-III)
- AT1G28180 (DEAD-box ATP-dependent RNA helicase-like protein)
- AT2G07750
- AT3G16840 (P-loop containing nucleoside triphosphate hydrolases superfamily protein)
- RH36
- AT5G05450 (P-loop containing nucleoside triphosphate hydrolases superfamily protein)
- PMH2
- KU70
- AT3G06980
- KU80 (Ku80 family protein)
- AT2G47330 (P-loop containing nucleoside triphosphate hydrolases superfamily protein)
- AT3G61240
- AT1G71280
- XPB2 (homolog of Xeroderma pigmentosum complementation group B 2)
- XPB1
- AT3G09620 (P-loop containing nucleoside triphosphate hydrolases superfamily protein)
- RIN1 (P-loop containing nucleoside triphosphate hydrolases superfamily protein)
- AT3G58570 (P-loop containing nucleoside triphosphate hydrolases superfamily protein)
- AT2G01440
- MCM3 (Minichromosome maintenance (MCM2/3/5) family protein)
- PIE1
- AT1G24290 (AAA-type ATPase family protein)
- AT5G65900
- MCM6 (minichromosome maintenance (MCM2/3/5) family protein)
- PRL (Minichromosome maintenance (MCM2/3/5) family protein)
- AT2G45810
- MTR4
- PDE340 (P-loop containing nucleoside triphosphate hydrolases superfamily protein)
- MCM9 (minichromosome maintenance 9)
- AT5G60990
- MCM8 (minichromosome maintenance 8)
- EIF4A1 (eukaryotic translation initiation factor 4A1)
- UAP56a
- AT5G54910
- EMB25
- SRS2 (P-loop containing nucleoside triphosphate hydrolases superfamily protein)
- PMH1
- EMB1586 (P-loop containing nucleoside triphosphate hydrolases superfamily protein)
- AT2G42270
- ATSUV3
- STRS2
- AT2G42520 (P-loop containing nucleoside triphosphate hydrolases superfamily protein)
- AT1G77030
- AT4G16630
- AT5G61140
- AT3G18600 (P-loop containing nucleoside triphosphate hydrolases superfamily protein)
- AT1G30660 (nucleic acid binding protein)
- AT3G02065 (P-loop containing nucleoside triphosphate hydrolases superfamily protein)
- AT4G34910 (P-loop containing nucleoside triphosphate hydrolases superfamily protein)
- RH8 (RNAhelicase-like 8)
- AT5G08110
- AT5G67630 (P-loop containing nucleoside triphosphate hydrolases superfamily protein)
- RCK

GO term: helicase activity
Catalysis of the reaction: ATP + H2O = ADP + phosphate, to drive the unwinding of a DNA or RNA helix.
Identifier: GO:0004386
Synonyms: ATP-dependent helicase activity
Parent terms: is a nucleic acid conformation isomerase activity; is a catalytic activity, acting on a nucleic acid; is a ATP-dependent activity
Child terms with annotated genes: DNA helicase activity (46); RNA helicase activity (95)
